SKIL (SKI like proto-oncogene)
Homo sapiens, ChEA3, ARCHS4 co-expression library

Content: the 300 genes whose expression follows the factor's most closely across public RNA-seq samples

Co-expressed genes (300):
CRIPTO ANP32E BAG4 TERF1 NR6A1 PPP1CB TLK1 EIF2S3 L1TD1 LSM12 CXADR VSIG10 TMTC3 AEBP2 CSNK1A1 EIF4E USP44 RAP2C POLR3G TMEM33 TBL1XR1 PAFAH1B2 HNRNPH1 CRIPTO3 SRSF6
NAA15 HELLS IDH1 ENAH FAM117B NANOG SINHCAF RRP15 BCAT1 ZFP42 PHACTR2 SET BNIP3P17 ZNF121 ZIC2 DNAJA2 DCP2 MORF4L1 ARF6 MAPK1IP1L DPPA4 AASS TMEM41B TSPYL1 MSH2
G3BP1 ETNK1 CAPZA1 SNRPN SRP9 SLC39A10 MIER1 DCUN1D1 SAR1A AK4 SALL4 PHC1 CACUL1 SERINC5 PTBP2 DNMT3A B3GNT7 CHP1 TRIM59 RO60 ZNF286A TOR1AIP2 MTPAP UGP2 CNOT9
NPM1 NAE1 ELOVL6 SRSF3 CCNC PRDX3 MAK16 THRAP3 ANKRD18CP MRPL42 LCLAT1 CNMD BEND3 PARD6B DCUN1D4 ARID2 ABHD12B LRAT SLC30A7 ANKRD40 TRA2A GTF2E1 SUGT1 DCAF13 BZW1
TMEM209 TMEM167A LIN7C PSAT1 DCPH1 SUMO1 INO80D SLC16A1 LDHB CD24 OCLN VASH2 PSMB5 EIF4EP2 TMX1 HHLA1 PCNP RBBP4 DNAJC3 SSB PPP6R3 BARD1 SYNJ2BP HSP90AB1 ZFX
BROX PSMA3 GULP1 SLX4IP FAM234B UBE2W EAF1 H2AZ1 UBE2V2 MMS22L UBE2G1 HLA-DPB2 THUMPD1 YWHAZ RAP2B DNMT3B CARMIL1 PAICS PSMD12 ANKRD10 ZNF814 IGDCC4 APELA UBA6 CSTF1
TCEAL8 PARPBP NLGN4X ADNP SLC7A3 STRN3 NUDT15 PSMD11 SRSF10 CASP2 PAN3 WNK3 THAP5 MAD2L1 DNA2 C13orf42 PAK1IP1 NUP35 MRPL39 PDS5B TMEM170A RAB21 ZNF732 AGO1 CSE1L
SEC22B CSNK2A2 NUP43 CDC123 MIMS1 OSTC CCDC138 CASP3 GAN UBE4A PRDM14 EEF1E1 CBR4 VRTN MAPK6 SDF4 PRPF40A NANOGP8 XRCC5 ZNF93 PPAT ZBTB44 ZNF281 RAB5C UBE2N
HSPD1 SC5D ABCE1 GNB2 IAH1 EYA3 SZRD1 ESRP1 CCT8 PAWR COMMD10 TRIM71 FLVCR1 ORC3 MDH1 RALY SOX4 BAG6 JADE1 PGGT1B GLB1L3 CFL1 PSMA2 B3GALT1 N4BP2
CBX5 CPSF3 PPP6R1 LYPLA1 TGFBR1 PRKCSH HMGB1 GGCT QSER1 BTF3L4 BCL10 GDI2 TMEM259 ADAMTS19 SKA3 HDAC2 U2AF2 CTTN NUCB1 ING3 HNRNPUL1 SEMA3A TLE5 PRPF39 ZFAND6
NELFB EML4 SF1 SDHD ZNF649 CCNG1 LIN28B ZNF826P RAB35 JMJD1C GANAB NUP107 PDHB FANCL PALS2 NUP50 MTF2 NUP155 EIF2S1 MMADHC MINK1 PPP1R9B RDX TIMCC EIF3M
CTDNEP1 FNIP1 MOB4 GNB1 RPL39L ESCO1 ZNF195 RPF2 EIF4H SGPL1 PRRC2A MOGS ROR1 PKN1 UPF1 FAM76A PGM3 PRPF19 GPBP1 DNAJC16 TAOK2 ADD2 MTHFD2 PFKL RANBP17
